GO term: neural crest formation
Species: Bos taurus
Database: Gene Ontology annotations
Description: The formation of the specialized region of ectoderm between the neural ectoderm (neural plate) and non-neural ectoderm. The neural crest gives rise to the neural crest cells that migrate away from this region as neural tube formation proceeds.
Identifier: GO:0014029
Parent terms: is a epithelial to mesenchymal transition; is a anatomical structure formation involved in morphogenesis; part of chordate embryonic development
Child terms with annotated genes: neural crest cell fate commitment (2)
Aspect: biological process
Evidence codes: IEA electronic annotation; ISS sequence or structural similarity

Genes annotated directly (1):
- KLHL12 (kelch like family member 12): involved in, ISS

Genes annotated directly: involved in, IEA (6):
- PEF1 (penta-EF-hand domain containing 1)
- CHRD (chordin)
- NOLC1 (nucleolar and coiled-body phosphoprotein 1)
- TCOF1 (treacle ribosome biogenesis factor 1)
- LRP6 (LDL receptor related protein 6)
- KBTBD8 (kelch repeat and BTB domain containing 8)

Further genes annotated to more specific terms (2):
- EDN1 (endothelin 1)
- EDNRA (endothelin receptor type A)
